# PMC6935105-40170 2019 206 MOESM9 ESM.xlsx-HIF2 Down VENN-87 Common Elements In List 1 And List 2

Organism: Homo sapiens
Source: Enrichr library Rummagene signatures
Set type: gene sets mined from supplementary tables of open-access papers
Resource: https://rummagene.com/

Labelled down (90):
SFPQ, DDX46, TFG, NOCT, RELL2, EI24, AHCTF1, CD320, PGAM4, PSMC4, FIGNL1, IMMP2L, NAT10, CYCS, ASNS, GGCX, VDAC1, DUS3L, MTERF3, PUS7, PARP1, PHF19, H2BC11, PMS1, AFMID,
MAPDA, EED, HSPA9, ANAPC1, FBXO5, ENO1, TK1, PRMT6, CHML, NCBP2L, SDF2L1, NAMPT, BCKDHB, SLC12A2, CCDC47, PGAM1, TFAM, RAN, MTCH2, DHX30, NUCLEOLIN, MTHFD1L, EML4, NCBP2, YIF1B,
RAD51C, OPA3, YDJC, RCC1, TNFRSF12A, BUD23, PRICKLE4, SYNCRIP, DUT, GPD1L, PPP1R8, LCMT2, RIPOR1, MIX23, UCHL5, TEX10, PKP3, PDE3B, GALNT2, KAT5, DHFR2, PEMT, CNOT9, USP7, G3BP1,
DNAJC11, NIPA2, MTX1, DHFR, SLC25A13, MED8, TFB2M, GNL3, CIAPIN1, FASTKD4, AK2, APIP, NOC3L, LONP1, GLRX2

Study: PMC6935105
